GO term: PML body organization
Species: Homo sapiens
Database: Gene Ontology annotations
Description: A process that is carried out at the cellular level which results in the assembly, arrangement of constituent parts, or disassembly of PML bodies, a class of nuclear body; they react against SP100 auto-antibodies (PML = promyelocytic leukemia).
Identifier: GO:0030578
Synonyms: PML body organisation
Parent terms: is a nuclear body organization
Aspect: biological process
Evidence codes: IDA direct assay; IEA electronic annotation; IMP mutant phenotype; TAS traceable author statement

Genes annotated directly (6):
- ETS1 (ETS proto-oncogene 1, transcription factor): involved in, IDA PMID:11909962; IDA PMID:15247905
- HABP4 (hyaluronan binding protein 4): involved in, IDA PMID:28695742
- HIPK2 (homeodomain interacting protein kinase 2): involved in, TAS PMID:18974774
- PML (PML nuclear body scaffold): involved in, IDA PMID:10779416; IMP PMID:17081985; IDA PMID:8643677; IEA
- SERBP1 (SERPINE1 mRNA binding protein 1): involved in, IDA PMID:28695742
- SUMO1P1 (SUMO1 pseudogene 1): involved in, IMP PMID:27211601
